# fin morphogenesis (GO:0033334)

Organism: Danio rerio
Source: FishEnrichr library GO Biological Process GeneRIF
Set type: genes linked to the term through PubMed papers that mention both

Genes (9):
shha, fn1b, ctnnb1, nomo, wwtr1, clocka, yap1, wnt8a, smad3a
